Organism: Rattus norvegicus
Source: miEAA, GO Annotations indirect mature

microRNAs (1):
- rno-miR-290

microRNA set: NSL complex (GO:0044545)
